Organism: Mus musculus (genes given as human orthologs)
Source: Harmonizome dataset MPO Gene-Phenotype Associations
Set type: phenotype
Association: gene-phenotype associations from phenotyping studies of knockout mice
Measurement: association by various assays depending on phenotype

Genes (3):
TASP1 TBX1 KMT2A

Set: glossopharyngeal nerve hypoplasia
underdevelopment or reduced size, usually due to a reduced number of cells, of the sensory and autonomic axons to the parotid gland, carotid body, posterior third of the tongue; the branchial motor component contains motor fibers that innervate muscles that elevate the pharynx and larynx, and the tympanic branch supplies parasympathetic fibers to the otic ganglion (Mammalian Phenotype Ontology, MP_0004569)
Link: http://www.informatics.jax.org/searches/Phat.cgi?id=MP:0004569
